Organism: Caenorhabditis elegans
Source: WormEnrichr library GO Biological Process AutoRIF
Set type: genes linked to the term through PubMed papers that mention both

Genes (35):
apr-1, arf-6, blmp-1, ced-3, ced-4, ced-9, clec-60, cpr-1, daf-4, dbl-1, dre-1, dsh-2, egl-1, elt-2, fbf-2, fpn-1.1, hsp-4, hsp-6, let-23, lin-3, mig-5, sek-1, sma-6, swsn-4, sys-1,
tax-6, unc-2, unc-29, unc-38, unc-55, unc-63, unc-8, wee-1.3, wrm-1, zyg-1

Gene set: positive regulation of secretion by cell (GO:1903532)
